Tnfsf10
Mus musculus, miEAA, miRTarBase mature

microRNAs (16):
- mmu-miR-1249-3p
- mmu-miR-466o-3p
- mmu-miR-132-3p
- mmu-miR-466q
- mmu-miR-377-3p
- mmu-miR-3471
- mmu-miR-466m-3p
- mmu-miR-3106-5p
- mmu-miR-3089-5p
- mmu-miR-546
- mmu-miR-24-3p
- mmu-miR-1199-5p
- mmu-miR-466n-3p
- mmu-miR-1194
- mmu-miR-1195
- mmu-miR-212-3p
